increased dendritic spine density
Mus musculus, Mouse Genome Informatics, Mammalian Phenotype annotations of single-gene genotypes

increase in the number of dendritic spines in a given cross-sectional area of a dendrite

Identifier: MP:0020507
Parent terms: is a abnormal dendritic spine density

Genes whose perturbation gives this phenotype (9):
- Adap1 (ArfGAP with dual PH domains 1): Adap1<tm1.1Ryya>/Adap1<tm1.1Ryya> PMID:33139322
- Fmr1 (fragile X messenger ribonucleoprotein 1): Fmr1<tm1.1Ics>/Fmr1<tm1.1Ics> PMID:33692361
- Gpr158 (G protein-coupled receptor 158): Gpr158<tm1(KOMP)Vlcg>/Gpr158<tm1(KOMP)Vlcg> PMID:29419376
- Grin2b (glutamate receptor, ionotropic, NMDA2B (epsilon 2)): Grin2b<em1Weya>/Grin2b<em1Weya> PMID:34433031
- Myt1l (myelin transcription factor 1-like): Myt1l<em1Jdd>/Myt1l<+> PMID:34614421
- Pogz (pogo transposable element with ZNF domain): Pogz<em1Tnkw>/Pogz<+> PMID:32103003
- Rab39b (RAB39B, member RAS oncogene family): Rab39b<tm1Pdad>/Y PMID:34761259
- Rbfox3 (RNA binding protein, fox-1 homolog (C. elegans) 3): Rbfox3<tm1a(EUCOMM)Hmgu>/Rbfox3<tm1a(EUCOMM)Hmgu> PMID:26619789
- Trap1 (TNF receptor-associated protein 1): Trap1<em1Iimcb>/Trap1<em1Iimcb> PMID:39333440; Trap1<em1Iimcb>/Trap1<+> PMID:39333440
